Gene list: tpm4
Organism: Homo sapiens
Source: Harmonizome dataset GeneRIF Biological Term Annotations
Set type: biological term
Association: gene-biological term associations from literature-supported statements describing functions of genes
Measurement: association by literature curation
tropomyosin 4. This gene encodes a member of the tropomyosin family of actin-binding proteins involved in the contractile system of striated and smooth muscles and the cytoskeleton of non-muscle cells. Tropomyosins are dimers of coiled-coil proteins that polymerize end-to-end along the major groove in most actin filaments. They provide stability to the filaments and regulate access of other actin-binding proteins. In muscle cells, they regulate muscle contraction by controlling the binding of myosin heads to the actin filament. Multiple transcript variants encoding different isoforms have been found for this gene. [provided by RefSeq, Nov 2009] (NCBI Entrez Gene Database, 7171)

Genes (8):
- CTTN (cortactin)
- CLIC1 (CLIC family member 1)
- TPM3 (tropomyosin 3)
- TPM1 (tropomyosin 1)
- CLIC4 (CLIC family member 4)
- TPM4 (tropomyosin 4)
- P4HB (prolyl 4-hydroxylase subunit beta)
- TPM2 (tropomyosin 2)
